skin development
Mus musculus, Gene Ontology annotations

The process whose specific outcome is the progression of the skin over time, from its formation to the mature structure. The skin is the external membranous integument of an animal. In vertebrates the skin generally consists of two layers, an outer nonsensitive and nonvascular epidermis (cuticle or skarfskin) composed of cells which are constantly growing and multiplying in the deeper, and being thrown off in the superficial layers, as well as an inner vascular dermis (cutis, corium or true skin) composed mostly of connective tissue.

Identifier: GO:0043588
Synonyms: animal skin development
Parent terms: is a animal organ development
Child terms with annotated genes: keratinocyte differentiation (127); skin morphogenesis (13); sebaceous gland development (14); skin epidermis development (151)
Aspect: biological process
Evidence codes: IBA biological aspect of ancestor; IEA electronic annotation; IEP expression pattern; IGI genetic interaction; IMP mutant phenotype; ISO sequence orthology; ISS sequence or structural similarity; TAS traceable author statement

Genes annotated directly (73):
- Apc (APC, WNT signaling pathway regulator): acts upstream of or within, IMP (results in development of skin) PMID:9453487
- Tgm3 (transglutaminase 3, E polypeptide): involved in, TAS PMID:15740639
- Slc24a5 (solute carrier family 24, member 5): involved in, ISO PMID:23364476
- Tcf7l1 (transcription factor 7 like 1 (T cell specific, HMG box)): acts upstream of or within, IGI with Tcf7l2 (results in development of skin) PMID:19718027 | involved in, IEA
- Krtap21-1 (keratin associated protein 21-1): acts upstream of or within, IMP (results in development of hair) PMID:17151017
- Adamts2 (ADAM metallopeptidase with thrombospondin type 1 motif 2): acts upstream of or within, IMP (results in development of skin) PMID:11284712
- Ptch2 (patched 2): acts upstream of or within, IMP PMID:16914743
- Comp (cartilage oligomeric matrix protein): acts upstream of or within, IMP PMID:26746240
- Pkd1 (polycystin 1, transient receptor potential channel interacting): involved in, IEA
- Fras1 (Fraser extracellular matrix complex subunit 1): acts upstream of or within, IMP PMID:17596926; IMP PMID:23469164
- Bloc1s6 (biogenesis of lysosomal organelles complex-1, subunit 6, pallidin): involved in, IGI with Fbn1 PMID:17581616
- Ercc2 (excision repair cross-complementing rodent repair deficiency, complementation group 2): acts upstream of or within, IMP (results in development of epidermis granular layer) PMID:17020410; IMP (results in development of epidermis cornified layer) PMID:17020410; IMP (results in development of epidermis granular layer) PMID:9651581; IMP (results in development of epidermis cornified layer) PMID:9651581
- Sox21 (SRY (sex determining region Y)-box 21): acts upstream of or within, IMP (results in development of skin) PMID:19470461
- Gnas (GNAS complex locus): acts upstream of or within, IMP (results in development of skin) PMID:20427744
- Dact2 (dishevelled-binding antagonist of beta-catenin 2): involved in, IMP PMID:18716284
- Col1a2 (collagen, type I, alpha 2): involved in, IBA
- Chuk (conserved helix-loop-helix ubiquitous kinase): acts upstream of or within, IMP PMID:32239614
- Col6a1 (collagen, type VI, alpha 1): acts upstream of or within, IMP PMID:25158062
- Plec (plectin): involved in, IMP PMID:17606998; IMP PMID:9389647
- Mims2 (mitochondrial inner membrane scaffold 2): acts upstream of or within, IMP PMID:39000360
- Jup (junction plakoglobin): acts upstream of or within, IMP (results in development of skin) PMID:8954745
- Tnfsf13b (tumor necrosis factor (ligand) superfamily, member 13b): acts upstream of or within, IMP PMID:17581616 | involved in, IMP PMID:17581616
- Slitrk5 (SLIT and NTRK-like family, member 5): acts upstream of or within, IMP PMID:20418887
- Wnt10a (WNT family member 10A): involved in, IEA; ISO
- Shh (sonic hedgehog signaling molecule): acts upstream of or within, IMP (results in development of dermis) PMID:10331973
- Ngfr (nerve growth factor receptor (TNFR superfamily, member 16)): acts upstream of or within, IMP (results in development of limb skin) PMID:1317267
- Irf6 (interferon regulatory factor 6): acts upstream of or within, IMP PMID:17041601; IMP (results in development of skin) PMID:17041601; IGI with Sfn (results in development of skin) PMID:17041603; IMP (results in development of skin) PMID:17041603
- Tfap2c (transcription factor AP-2, gamma): acts upstream of or within, IGI with Tfap2a (results in development of epidermis spinous layer) PMID:18824566; IGI with Tfap2a (results in development of epidermis granular layer) PMID:18824566; IGI with Tfap2a (results in development of epidermis cornified layer) PMID:18824566
- Ryr1 (ryanodine receptor 1, skeletal muscle): involved in, IMP PMID:18003898
- Col3a1 (collagen, type III, alpha 1): involved in, IMP PMID:24820199; IMP PMID:25330296; IBA; IEA; 1 more
- Col1a1 (collagen, type I, alpha 1): acts upstream of or within, IMP (results in development of dermis connective tissue) PMID:18248096 | involved in, IBA
- Ctnnb1 (catenin beta 1): acts upstream of or within, IMP (results in development of skin) PMID:19718027
- Traf3ip2 (TRAF3 interacting protein 2): involved in, IMP PMID:20660351
- Enpp1 (ectonucleotide pyrophosphatase/phosphodiesterase 1): involved in, IMP (part of cellular response to sodium phosphate) PMID:28798354
- Tfap2b (transcription factor AP-2 beta): involved in, IEP PMID:7555706
- Atp7a (ATPase, copper transporting, alpha polypeptide): acts upstream of or within, IMP (results in development of skin) PMID:4808708
- Pdgfa (platelet derived growth factor, alpha): acts upstream of or within, IMP (results in development of dermis) PMID:10331973
- Asprv1 (aspartic peptidase, retroviral-like 1): involved in, IMP PMID:16837463
- Eda (ectodysplasin-A): acts upstream of or within, IMP (results in development of elbow skin) PMID:17673451
- Wdr48 (WD repeat domain 48): acts upstream of or within, IMP PMID:24001775
- Myd88 (myeloid differentiation primary response gene 88): involved in, IMP PMID:31164412
- Ovol1 (ovo like zinc finger 1): acts upstream of or within, IMP (results in development of integumental system) PMID:17049212
- Nfkbiz (nuclear factor of kappa light polypeptide gene enhancer in B cells inhibitor, zeta): involved in, IMP PMID:15491998; IMP PMID:26460049; IMP PMID:30224457; IMP PMID:31622280
- Sfn (stratifin): acts upstream of or within, IMP (results in development of epidermis) PMID:16239341; IGI with Irf6 (results in development of skin) PMID:17041603
- Abcb6 (ATP-binding cassette, sub-family B member 6): involved in, IEA; ISO
- Fbn1 (fibrillin 1): involved in, IGI with Bloc1s6 PMID:17581616
- Kdf1 (keratinocyte differentiation factor 1): acts upstream of or within, IMP PMID:32239614
- Dbi (diazepam binding inhibitor): acts upstream of or within, IMP (results in development of pilosebaceous gland) PMID:16902415
- Col5a1 (collagen, type V, alpha 1): acts upstream of or within, IMP (results in development of dermis connective tissue) PMID:15383546; IMP (results in development of dermis connective tissue) PMID:16492673 | involved in, IEA; ISO
- Gphr (golgi pH regulator): acts upstream of or within, IMP PMID:22572823
- Errfi1 (ERBB receptor feedback inhibitor 1): acts upstream of or within, IMP PMID:17987665
- Krt9 (keratin 9): involved in, ISS; IEA; ISO
- Dmkn (dermokine): acts upstream of or within, IMP PMID:31669414
- Gsdma3 (gasdermin A3): acts upstream of or within, IMP PMID:9434940; IMP PMID:9617549
- Sufu (SUFU negative regulator of hedgehog signaling): acts upstream of or within, IMP (results in development of epidermis) PMID:16459298
- Ripk4 (receptor-interacting serine-threonine kinase 4): involved in, IMP PMID:28507225
- Slc2a10 (solute carrier family 2 (facilitated glucose transporter), member 10): acts upstream of or within, ISO
- Ltb (lymphotoxin B): acts upstream of or within, IMP (results in development of elbow skin) PMID:17673451
- Ptges3 (prostaglandin E synthase 3): acts upstream of or within, IMP PMID:17438133
- Bcl11b (B cell leukemia/lymphoma 11B): acts upstream of or within, IMP (results in development of integumental system) PMID:19092943
- Itga3 (integrin alpha 3): involved in, IEA; ISO
- Kprp (keratinocyte expressed, proline-rich): acts upstream of or within, IMP PMID:30905808
- Itgb6 (integrin beta 6): acts upstream of or within, IMP PMID:12634787
- Tcf7l2 (transcription factor 7 like 2, T cell specific, HMG box): acts upstream of or within, IGI with Tcf7l1 (results in development of skin) PMID:19718027 | involved in, IEA
- Slc27a4 (solute carrier family 27 (fatty acid transporter), member 4): acts upstream of or within, IMP PMID:12821645; IMP PMID:16354193; IMP PMID:17401141
- Tssk1 (testis-specific serine kinase 1): involved in, IMP PMID:29112946
- Arrdc3 (arrestin domain containing 3): acts upstream of or within, IMP (results in development of skin) PMID:23236378
- Cdh11 (cadherin 11): acts upstream of or within, IMP PMID:29112946 | involved in, IMP (occurs in fibroblast) PMID:29112946
- Col5a2 (collagen, type V, alpha 2): involved in, IMP PMID:15199158; IBA; IEA; ISO
- Tfap2a (transcription factor AP-2, alpha): acts upstream of or within, IGI with Tfap2c (results in development of epidermis spinous layer) PMID:18824566; IGI with Tfap2c (results in development of epidermis granular layer) PMID:18824566; IGI with Tfap2c (results in development of epidermis cornified layer) PMID:18824566 | involved in, IEP PMID:7555706
- Atp8a2 (ATPase, aminophospholipid transporter-like, class I, type 8A, member 2): acts upstream of or within, IMP (results in development of hair) PMID:1634998
- Dhcr24 (24-dehydrocholesterol reductase): involved in, IMP PMID:16410790
- Dsp (desmoplakin): acts upstream of or within, IMP PMID:11781569 | involved in, IBA

Further genes annotated to more specific terms (237):
Hoxc13, Grhl1, Sprr2h, Krt80, Lats1, Cldn13, Scel, Cbx7, Loricrin, Trpc4ap, Dsg1a, Cstdc6, Fzd6, Krtap6-5, Cstdc4, Ext1, Vangl2, Sharpin, Ldb2, Gata6, Pias4, Zmpste24, Krt85, Map2k1, Cdkn2a,
Palld, Pax6, Snai1, Gorab, Runx1, Sprr2b, Krt77, Opn3, Pou2f3, Yap1, Cdkn1a, Lhx2, Apcdd1, Nf1, Zfp750, Asah1, Ubn1, Grhl3, Lgr4, Stfa2, Epha2, Abca12, Edaradd, Fzd3, Sprr2k,
Sox18, Ptgs1, Csta2, Cers3, Krt79, Sprr2d, Grhl2, Stfa3, Cstdc5, Pla2g10, Lamc1, Tgm1, Krt82, Scd1, Ift22, Acvr1b, Pnpla1, Krt84, Csta3, Runx3, Stk4, Cfap100, Ppp3ca, Trp63, Alox12b,
Ctsl, Acer1, Fa2h, Hdac3, Ncor2, Smarca4, Notch1, Elovl1, Gak, Tgfb2, Nsun2, Ahdc1, Cyp26b1, Bcr, Casp14, Krt78, Sprr2i, Krt71, Tsg101, Krt75, Wnt16, Sprr1b, Wnt5a, Krt10, Krt16,
Dicer1, Pum2, Lama5, Sos1, Krtap6-2, Zdhhc21, Lsr, Rbpj, Sav1, Ugcg, Smad4, Egfr, Pikfyve, Itgb4, Foxe1, Dsc1, Lgr5, Gli2, Fgf10, Gprc5d, Fosl2, Srf, Krt17, Cdsn, Cldn4,
Psen2, Smo, Stard7, Foxq1, Flnb, Dlx3, Stfa2l1, Gm5478, Csta1, Sprr1a, Tnfrsf19, Txnip, Cd109, Igfbp5, St14, Sox9, Sostdc1, Krtap6-3, Krt7, Il18, Il1a, Krt90, Inhba, Itga6, Ift27,
Cdh3, Intu, Dsg1c, Fgfr2, Aloxe3, Evpl, Naglu, Pou3f1, Flg2, Ncor1, Krt76, Dll1, Edar, Krt81, Celsr1, Med1, Krt87, Hdac1, Fuz, Ivl, Rela, Krt73, Foxn1, Dkk1, Krt72,
Cysrt1, Tmprss11f, Exph5, Tmem79, Krt6a, Krt4, Slc39a7, Ptgs2, Fgf7, Anxa1, Krt83, Nsdhl, Tmprss13, Krt86, Hrnr, Il17a, Met, Mafb, Psap, Dsg1b, Lats2, Lrp4, Krt1, Krt14, Gba1,
Clic4, Cdh1, Dnase1l2, Stmn1, Sprr2e, Krt25, Krt27, Klf4, Psen1, Krt28, Alox12, Sprr2f, Ift74, Slc39a2, Ap3b1, Foxi3, Rhbdf2, Myo5a, Trps1, Ldb1, Alx4, Bcl2, Fst, Stfa1, Dsg4,
Vps33b, Krt6b, Itga2, Ash1l, Casp3, Nom1, Krt2, Cldn1, Hdac2, Flg, Madcam1, Krt5
